N-terminal protein N-methyltransferase activity
Danio rerio, Gene Ontology annotations

Catalysis of the transfer of a methyl group from S-adenosyl-L-methionine (AdoMet) to the alpha-amino group of the N-terminal amino or imino acid residue of a protein substrate. For example, yeast Tae1p and mammalian family member METTL11A preferentially modify the N-terminal residue of substrates with the N-terminal sequence X-Pro-Lys, where X can be Pro, Ala, or Ser.

Identifier: GO:0071885
Parent terms: is a protein methyltransferase activity; is a S-adenosylmethionine-dependent methyltransferase activity
Aspect: molecular function
Evidence codes: IBA biological aspect of ancestor; IEA electronic annotation; ISS sequence or structural similarity

Genes annotated directly (2):
- ntmt1 (N-terminal Xaa-Pro-Lys N-methyltransferase 1): enables, IEA; ISS; IBA
- ntmt2 (N-terminal Xaa-Pro-Lys N-methyltransferase): enables, ISS; IBA
